# thyroid gland carcinoma

Organism: Homo sapiens
Source: DISEASES (Jensen lab), experiments channel; confidence from 1 to 5

A thyroid gland cancer that has material basis in epithelial cells.

Genes annotated directly: confidence 1, TIGA (19):
SMAD3, MSRB3, MBIP, STN1, EPB41L4A, NTPCR, PCNX2, MYNN, ANP32B, IQCH, LRRC31, LRRIQ4, LRRC34, MAP3K21, SLK, AAGAB, SH3PXD2A, COL17A1, ACTRT3

Genes annotated directly: confidence 2, TIGA (6):
FOXE1, HEMGN, NCBP1, NRG1, TRMO, XPA

Identifier: DOID:3963
Synonyms: thyroid carcinoma; thyroid carcinomas; thyroid head and neck cancer
Parent terms: is a thyroid cancer; is a carcinoma
Child terms with annotated genes: thyroid gland adenocarcinoma (1)
